Phenotype: abnormal male prostatic urethra morphology
Species: Mus musculus
Database: Mouse Genome Informatics, Mammalian Phenotype annotations of single-gene genotypes
Description: any structural anomaly of the widest and most dilatable part of the male urethra canal which runs almost vertically through the prostate from its base to its apex, lying nearer its anterior than its posterior surface; this portion of the urethral canal is spindle-shaped, being wider in the middle than at either extremity, and narrowest below, where it joins the membranous portion; it is lined by transitional epithelium and contains in its posterior wall, or floor, the orifices of the prostatic utricle, ejaculatory ducts, and prostatic ducts, collectively known as the seminal colliculus (aka verumontanum)
Identifier: MP:0011777
Synonyms: abnormal pars prostatica urethrae morphology; abnormal prostatic part of male urethra
Parent terms: is a abnormal male urethra morphology

Genes whose perturbation gives this phenotype (1):
- Htr3a (5-hydroxytryptamine (serotonin) receptor 3A): Htr3a<tm1Ckn>/Htr3a<tm1Ckn> PMID:15201326
